Spinocerebellar Ataxia
Homo sapiens, Enrichr library GeDiPNet 2023

Set type: genes associated with a disease
Resource: http://gedipnet.bicnirrh.res.in/

Genes (85):
- GFI1 (growth factor independent 1 transcriptional repressor)
- HSPA8 (heat shock protein family A (Hsp70) member 8)
- ATXN10 (ataxin 10)
- PPP2R2B (protein phosphatase 2 regulatory subunit Bbeta)
- ATXN2 (ataxin 2)
- WDR73 (WD repeat domain 73)
- ATXN1 (ataxin 1)
- PLEKHG4 (pleckstrin homology and RhoGEF domain containing G4)
- KCND3 (potassium voltage-gated channel subfamily D member 3)
- RBM17 (RNA binding motif protein 17)
- PDYN-AS1 (PDYN antisense RNA 1)
- TBP (TATA-box binding protein)
- PNPLA6 (patatin like domain 6, lysophospholipase)
- KCNC3 (potassium voltage-gated channel subfamily C member 3)
- SLC52A2 (solute carrier family 52 member 2)
- CACNA1A (calcium voltage-gated channel subunit alpha1 A)
- GRID2 (glutamate ionotropic receptor delta type subunit 2)
- BEAN1 (brain expressed associated with NEDD4 1)
- TTBK2 (tau tubulin kinase 2)
- NOP56 (NOP56 ribonucleoprotein)
- XRCC1 (X-ray repair cross complementing 1)
- PDIA3 (protein disulfide isomerase family A member 3)
- ATXN8OS (ATXN8 opposite strand lncRNA)
- NQO1 (NAD(P)H quinone dehydrogenase 1)
- PUM1 (pumilio RNA binding family member 1)
- SCYL1 (SCY1 like pseudokinase 1)
- HMOX1 (heme oxygenase 1)
- PRKCG (protein kinase C gamma)
- JMJD8 (jumonji domain containing 8)
- PIK3R5 (phosphoinositide-3-kinase regulatory subunit 5)
- VWA3B (von Willebrand factor A domain containing 3B)
- MME (membrane metalloendopeptidase)
- SYNE1-AS1 (SYNE1 antisense RNA 1)
- ATG5 (autophagy related 5)
- STUB1 (STIP1 homology and U-box containing protein 1)
- TDP2 (tyrosyl-DNA phosphodiesterase 2)
- FGF14 (fibroblast growth factor 14)
- APTX (aprataxin)
- HSPA5 (heat shock protein family A (Hsp70) member 5)
- ATXN8 (ataxin 8)
- SYNE1 (spectrin repeat containing nuclear envelope protein 1)
- SCA30 (spinocerebellar ataxia 30)
- UBA5 (ubiquitin like modifier activating enzyme 5)
- WWOX (WW domain containing oxidoreductase)
- IFRD1 (interferon related developmental regulator 1)
- SETX (senataxin)
- TMEM240 (transmembrane protein 240)
- CACNA1G (calcium voltage-gated channel subunit alpha1 G)
- PMPCA (peptidase, mitochondrial processing subunit alpha)
- ANO10 (anoctamin 10)
- CIC (capicua transcriptional repressor)
- TWNK (twinkle mtDNA helicase)
- TUBB6 (tubulin beta 6 class V)
- GRM1 (glutamate metabotropic receptor 1)
- SYT14 (synaptotagmin 14)
- CCDC88C (coiled-coil and HOOK domain protein 88C)
- PNPT1 (polyribonucleotide nucleotidyltransferase 1)
- ATXN1L (ataxin 1 like)
- SPTBN2 (spectrin beta, non-erythrocytic 2)
- FOXC1 (forkhead box C1)
- VPS13D (vacuolar protein sorting 13 homolog D)
- TRPC3 (transient receptor potential cation channel subfamily C member 3)
- PEX6 (peroxisomal biogenesis factor 6)
- POLG (DNA polymerase gamma, catalytic subunit)
- ITPR1 (inositol 1,4,5-trisphosphate receptor type 1)
- FAT2 (FAT atypical cadherin 2)
- EEF2 (eukaryotic translation elongation factor 2)
- RUBCN (rubicon autophagy regulator)
- CWF19L1 (CWF19 like cell cycle control factor 1)
- SNX14 (sorting nexin 14)
- DAB1 (DAB adaptor protein 1)
- ATXN7 (ataxin 7)
- AFG3L2 (AFG3 like matrix AAA peptidase subunit 2)
- NPHP3-ACAD11 (NPHP3-ACAD11 readthrough (NMD candidate))
- PLD3 (phospholipase D family member 3)
- HYOU1 (hypoxia up-regulated 1)
- PDYN (prodynorphin)
- ZNF592 (zinc finger protein 592)
- SCA20 (spinocerebellar ataxia 20)
- P4HB (prolyl 4-hydroxylase subunit beta)
- ATP5F1B (ATP synthase F1 subunit beta)
- TGM6 (transglutaminase 6)
- COQ8A (coenzyme Q8A)
- ELOVL5 (ELOVL fatty acid elongase 5)
- TPP1 (tripeptidyl peptidase 1)
